MTERF4 (mitochondrial transcription termination factor 4)
Homo sapiens, ChEA3 tissue library, innate immunity

Content: genes co-expressed with the factor in samples of this tissue

Co-expressed genes (300):
BEND5, PDE1A, PCDHB14, BCL11B, HNRNPDL, DLL3, NEIL2, ATAD1, SLC25A4, ZNF512, HMGN1, SLC16A14, BEX2, ZSWIM5, TMEM14A, NAP1L4, LSM14A, NUDCD2, HTATSF1, CFDP1, NCBP2, FAM171A1, FEZ1, MAP9, CBY1,
MORN4, GPRASP1, NTM, BCKDHB, RCN2, ATRX, CBX1, NAPB, CD24, ELAVL2, NUDT11, NAP1L1, ABI2, KIAA0408, ZNF286A, IRX2, ST8SIA1, MYH10, KIF21A, ZC3H13, GRIA3, PAX3, POU3F3, TUBB2B, RALGPS1,
MAST1, DBN1, TCEAL4, MRFAP1L1, NAP1L2, SMARCC2, NPAS3, NMNAT2, RFTN2, KIF3A, SGCB, TCAF1, RUNX1T1, MAGEF1, MYT1, DENND2A, SOX11, PPFIA2, MYEF2, ZIC1, SNAP91, CRMP1, FNBP1L, IFT38, VANGL2,
ST6GAL2, MAPK10, ZNF606, SOX1, FRRS1L, CACNG8, BEX1, DZIP1, CTNNA2, CDH2, PDZRN3, SGCE, ARK2C, IGDCC4, NAP1L3, FGF11, DISP3, TMEM132C, DIRAS1, ZNF770, CASTOR3P, SEMA6A, MAGED4B, CTNND2, AP3B2,
RCOR2, DAB1, PHF21B, ARHGEF25, PLXNB1, RP11-114H7.1, KIF5C, PFN2, MYT1L, TCEAL2, PJA1, NOVA1, SPTBN1, BEX3, MAP6, FYN, KLC1, KIF26B, GOLGA2P10, ENO2, SEPTIN7, NLGN4X, PNMA8A, KIFAP3, TSPAN5,
NINL, MFAP1, SCHIP1, ARMCX4, FZD3, RBFOX2, FSD1, EN1, LRRN1, SCD5, ZNF334, DCLK2, CPLX2, RFX4, DCLK1, LRIG1, ENOX1, HABP4, GPM6B, DPP10, PTPRD, TTC3, WNK3, ZNF536, SLC30A9,
ZIC2, PLEKHG1, CXADR, RP11-382A20.3, GRIN2B, ZNF532, KIAA1549, SMARCA1, AP000275.65, MAP2, ZNF711, GRIA2, NDRG4, CHL1, PEG3, NOL4, SORBS1, USP22, HSDL1, TUSC3, GRIA4, ANK2, NUDT3, POU4F1, NCAM2,
CPE, GRIA1, MAP1B, NREP, KCNQ2, ADGRB3, MAGI1, APLP1, KIF5A, OGA, SULT4A1, CLIP3, ZIC4, PNMA2, NR2F2, GPM6A, LRRC7, PAK3, AUTS2, EBF3, SYBU, TMEM35A, CACNA1C, NES, BRD3OS,
TMEM178B, B3GALNT1, NRXN1, CADPS, STK36, NSG2, TRAM1L1, SHC3, PCDHB2, ADCYAP1, PPP1R3C, SYT1, ATCAY, GYG2, IL17RD, SAFB, NCAN, RNF182, POU3F2, GNG2, TRIB2, PAM, FAT3, SLC35F1, DLG3,
LMTK3, RP3-403A15.5, ANKRD26, ADGRL3, REEP1, SYT11, NFIA, STMN2, SERTAD4, MTURN, SOBP, NLGN4Y, PGAP4, CHD5, NHLH2, SMC3, RGMB, RBFOX1, DDAH1, DACH1, MARK1, SKA2, TRIM9, SOX9, AGAP1,
CASK, ARMCX3, CAMTA1, NEO1, TP53BP1, CACHD1, RUFY3, DLG2, NOS1AP, EBF2, PCDHGB7, SLAIN1, ACSS3, TUB, JAM2, KIAA1549L, GPRASP2, DCX, PGAP1, CCDC184, SV2A, EPB41L4B, WNT3, SRGAP3, MBOAT2,
DPYSL4, DPYSL3, DPYSL5, SALL2, ERC2, PARD3, FIBIN, CASC3, PPP1R9A, SOX4, STOX2, ST8SIA2, MID1, NYAP1, RAB3A, CCDC102B, TMEFF1, PCDHB10, MEGF10, SRCIN1, CRB2, IRX1, COL1A2, WNT7A, LDB2
